# negative regulation of interleukin-3 production

Organism: Homo sapiens
Source: Gene Ontology annotations
Aspect: biological process
Evidence codes: IDA direct assay

Any process that stops, prevents, or reduces the frequency, rate, or extent of interleukin-3 production.

Genes annotated directly (1):
- HAVCR2 (hepatitis A virus cellular receptor 2): involved in, IDA PMID:26492563

Identifier: GO:0032712
Synonyms: down regulation of interleukin-3 production; down-regulation of interleukin-3 production; downregulation of interleukin-3 production; negative regulation of IL-3 production
Parent terms: is a negative regulation of cytokine production; is a regulation of interleukin-3 production
Regulates: negatively regulates interleukin-3 production
